# HP_ORTHOPNEA

Organism: Homo sapiens
Source: MSigDB 2026.2.Hs, Human Phenotype Ontology

Orthopnea. A sensation of breathlessness in the recumbent position, relieved by sitting or standing. [HPO_CONTRIBUTOR:UToronto_htrang]

Members (95):
ABCC9 ACTC1 ACTN2 ANG ANKRD1 ANXA11 ATXN2 BAG3 BAG5 CAP2 CCNF CFAP410 CHCHD10 CHMP2B CITED2 CRYAB CSRP3 DAO DCTN1 DES DMD DOLK DSG2 DSP ERBB4
FHL2 FIG4 FKTN FLNC FUS GATA4 GATA6 GATAD1 GET3 GLE1 GLT8D1 HAND2 HNRNPA1 JPH2 KIF20A LAMA4 LDB3 LMNA LMOD2 LRP12 MATR3 MYBPC3 MYH6 MYH7 MYOZ2
MYPN NEFH NEK1 NEXN NKX2-5 NRAP OPTN PFN1 PLN PPCS PRDM16 PRPH PSEN1 PSEN2 RAF1 RBM20 RFC4 RPL3L SCN5A SDHA SGCD SOD1 SQSTM1 TAF15 TAF1A
TAFAZZIN TARDBP TBK1 TBX20 TCAP TLL1 TMPO TNNC1 TNNI3 TNNT2 TPM1 TREM2 TTN TXNRD2 UBQLN2 UNC13A VAPB VCL VCP VEZF1

Exact source: HP:0012764
